PD135103
Homo sapiens, Probes & Drugs

Targets (5):
- BTK (Bruton tyrosine kinase): covalent; biochemical pActivity 7.6
- MTOR (mechanistic target of rapamycin kinase): biochemical pActivity 6.68
- BLK (BLK proto-oncogene, Src family tyrosine kinase): covalent; biochemical pActivity 6.6
- JAK3 (Janus kinase 3): covalent; biochemical pActivity 7.6
- BMX (BMX non-receptor tyrosine kinase): covalent; biochemical pActivity 7.8
